Kinase: p90RSK/Rps6ka1
Species: Mus musculus
Database: PTMsigDB
Category: kinase substrate sites curated by PhosphoSitePlus

Substrates and sites (14):
- Tnni3 (troponin I, cardiac 3): S24; S23
- Krt17 (keratin 17): S44
- Creb1 (cAMP responsive element binding protein 1): S119
- Zfp36 (zinc finger protein 36): S316
- Bad (BCL2-associated agonist of cell death): S112; S155
- Q9Z1S8: S620; S160; S211
- Mapk7 (mitogen-activated protein kinase 7): S496
- Cebpb (CCAAT/enhancer binding protein beta): T217
- Casp8 (caspase 8): T265
- Hmgn1 (high mobility group nucleosomal binding domain 1): S7
- Mitf (melanogenesis associated transcription factor): S409
- P84244: S10
- Stk11 (serine/threonine kinase 11): S431
- Flna (filamin, alpha): S2152
